Gene-disease associations from all sources, text mining included, DisGeNET
Organism: Homo sapiens

Progressive subcortical gliosis: MAPT, PRNP
Progressive truncal ataxia: SACS, KCTD7
Progressive ventriculomegaly: SON, CNTNAP1
Progressive vitiligo: NBN
Projectile vomiting: AIMP1
Prolactin Deficiency, Isolated: IGSF1
Prolapsed cervical intervertebral disc: MMP2, TIMP2
Prolapsed thoracic intervertebral disc: CD38, IL10
Proliferating Brenner Tumor: CDKN2A, KRAS, PIK3CA
Proliferative fasciitis: FOSB
Proliferative synovitis: IFNG, IL1B, TNF
Proline dehydrogenase deficiency: PRODH, DGCR6
Proline measurement: PRODH
Prolonged Electroretinal Response Suppression: RGS9, RGS9BP, CACNA1A
Prolonged G2 phase of cell cycle: FANCA, FANCC, FANCD2, FANCE
Prolonged PR interval: CLCNKB, NKX2-5, SCN2B, SLC12A3, GPD1L
Prolonged bleeding following circumcision: F2, F13A1, F13B, ITGA2B, ITGB3
Prolonged brainstem auditory evoked potentials: SH3TC2
Prolonged epileptic seizure: KIRREL2
Prolonged grief disorder: FLT4, PCBD1, PKD2L1
Prolonged lymphopenia: DMTN
Prolonged miniature endplate currents: CHRNA1, LAMB2, COLQ
Prolonged neuromuscular block: BCHE
Prolonged somatosensory evoked potentials: TBC1D24
Prolonged whole-blood clotting time: F5, F9, F12, VWF
Prominence of the premaxilla: HRAS, NFIX, NRAS, EFEMP2, COLEC11
Prominent U wave: CLCNKB, KCNJ2, SLC12A3
Prominent antitragus: RAB3GAP2
Prominent calcaneus: OBSL1
Prominent crus of helix: FGFR3, FGFR2, TWIST1
Prominent digit pad: RAD21, SRCAP, ASXL3, UTP23
Prominent ear helix: AFF2, SOS1, PUF60, MORC2
Prominent eyelashes: KDM6A, KMT2D, RNU4ATAC
Prominent frontal sinuses: KCNJ2
Prominent incisors: BRF1
Prominent interphalangeal joints: COL11A2, SMARCA2, PCGF2, ARID1B
Prominent median palatal raphe: SHH
Prominent nasal root on profile: ACTG1
Prominent nasal septum: ATP6V1B2
Prominent nipples: INSR, RAB3GAP2
